# SCN3B

Organism: Homo sapiens
Source: miEAA, NPInter mature

microRNAs (22):
hsa-miR-485-3p, hsa-miR-640, hsa-miR-34b-3p, hsa-miR-603, hsa-miR-19b-1-5p, hsa-miR-409-3p, hsa-miR-1976, hsa-miR-627-5p, hsa-miR-940, hsa-miR-483-3p, hsa-miR-425-3p, hsa-miR-924, hsa-miR-432-3p, hsa-miR-377-3p, hsa-miR-3162-5p, hsa-miR-1294, hsa-miR-219a-1-3p, hsa-miR-1257, hsa-miR-19a-3p, hsa-miR-3175, hsa-miR-3150a-3p, hsa-miR-122-3p
